regulation of transforming growth factor beta receptor signaling pathway (GO:0017015)
Drosophila melanogaster, FlyEnrichr library GO Biological Process GeneRIF

Set type: genes linked to the term through PubMed papers that mention both

Genes (11):
- Actbeta (Activin-beta)
- babo (baboon)
- cmpy (crimpy)
- daw (dawdle)
- dpp (decapentaplegic)
- gbb (glass bottom boat)
- Inx2 (Innexin 2)
- myo (myoglianin)
- put (punt)
- Tak1 (TGF-beta activated kinase 1)
- tkv (thickveins)
